# lacI iModulon

Organism: Escherichia coli K-12 MG1655
Source: iModulonDB, dataset modulome
Method: independent component analysis of an RNA expression compendium
Expression variance explained: 0.08%

Member genes:
- lacI (b0345): DNA-binding transcriptional repressor LacI [Transcription]

Function: Unknown
Category: Unknown
